# Validated targets of C-MYC transcriptional activation

Organism: Rattus norvegicus
Source: NCI-Nature Pathway Interaction Database, Enrichment Map gene sets
Note: members projected from human orthologs

Genes (61):
- Ireb2 (iron responsive element binding protein 2)
- Ddx18 (DEAD-box helicase 18)
- Myct1 (myc target 1)
- Riox2 (ribosomal oxygenase 2)
- Tert (telomerase reverse transcriptase)
- Mmp9 (matrix metallopeptidase 9)
- Eif4e (eukaryotic translation initiation factor 4E)
- Pdcd10 (programmed cell death 10)
- Rpl11 (ribosomal protein L11)
- Ubtf (upstream binding transcription factor)
- Slc2a1 (solute carrier family 2 member 1)
- Smad4 (SMAD family member 4)
- Gpam (glycerol-3-phosphate acyltransferase, mitochondrial)
- Pfkm (phosphofructokinase, muscle)
- Tfrc (transferrin receptor)
- Ccnd2 (cyclin D2)
- Pim1 (Pim-1 proto-oncogene, serine/threonine kinase)
- Id2 (inhibitor of DNA binding 2)
- Hspd1 (heat shock protein family D (Hsp60) member 1)
- Shmt1 (serine hydroxymethyltransferase 1)
- Taf9 (TATA-box binding protein associated factor 9)
- Hspa4 (heat shock protein family A (Hsp70) member 4)
- Ndufaf2 (NADH:ubiquinone oxidoreductase complex assembly factor 2)
- Fosl1 (FOS like 1, AP-1 transcription factor subunit)
- Eno1 (enolase 1)
- Smad3 (SMAD family member 3)
- Ruvbl1 (RuvB-like AAA ATPase 1)
- Actl6a (actin-like 6A)
- Lin28b (lin-28 RNA binding posttranscriptional regulator B)
- Cdk4 (cyclin-dependent kinase 4)
- Npm1 (nucleophosmin 1)
- Crebbp (CREB binding lysine acetyltransferase)
- Eif4a1 (eukaryotic translation initiation factor 4A1)
- Trrap (transformation/transcription domain-associated protein)
- E2f3 (E2F transcription factor 3)
- Serpini1 (serpin family I member 1)
- Snai1 (snail family transcriptional repressor 1)
- Bax (BCL2 associated X, apoptosis regulator)
- Bmi1 (BMI1 proto-oncogene, polycomb ring finger)
- Cdc25a (cell division cycle 25A)
- Eif4g1 (eukaryotic translation initiation factor 4 gamma 1)
- Nme1 (NME/NM23 nucleoside diphosphate kinase 1)
- Bcat1 (branched chain amino acid transaminase 1)
- Hsp90aa1 (heat shock protein 90 alpha family class A member 1)
- Max (MYC associated transcriptional regulator X)
- Mtdh (metadherin)
- Ccnb1 (cyclin B1)
- Ruvbl2 (RuvB-like AAA ATPase 2)
- Cad (carbamoyl-phosphate synthetase 2, aspartate transcarbamylase, and dihydroorotase)
- Nbn (nibrin)
- Myc (MYC proto-oncogene, bHLH transcription factor)
- Odc1 (ornithine decarboxylase 1)
- Hmga1 (high mobility group AT-hook 1)
- Eif2s1 (eukaryotic translation initiation factor 2 subunit alpha)
- Mta1 (metastasis associated 1)
- Nme2 (NME/NM23 nucleoside diphosphate kinase 2)
- Supt7l (SPT7 like, STAGA complex subunit gamma)
- Kat2a (lysine acetyltransferase 2A)
- Prdx3 (peroxiredoxin 3)
- Tp53 (tumor protein p53)
- Kat5 (lysine acetyltransferase 5)
